Organism: Schizosaccharomyces pombe
Source: Gene Ontology annotations
Aspect: biological process
Evidence codes: EXP inferred from experiment; IBA biological aspect of ancestor; IEA electronic annotation; IMP mutant phenotype; ISO sequence orthology; ISS sequence or structural similarity; NAS non-traceable author statement

Genes annotated directly (12):
- ark1 (aurora kinase): involved in, IMP PMID:12676091
- bub1 (protein kinase Bub1): involved in, IMP PMID:16179942; IMP PMID:22521786; NAS PMID:22660415; IMP PMID:22825872; 5 more
- bub3: involved in, NAS PMID:22660415; IBA
- dma1: involved in, IMP PMID:21131906
- hhp2 (serine/threonine protein kinase (CK1 family) Hhp2): involved in, IMP PMID:41354344
- mad1: involved in, IMP PMID:24477934; IEA; IBA
- mad2: involved in, IMP PMID:11909965; NAS PMID:18556659; IMP PMID:22281223; IMP PMID:24477934; 4 more
- mad3: involved in, IMP PMID:11909965; NAS PMID:18556659; IMP PMID:22521786; IMP PMID:26882497; 2 more
- mph1 (dual-specificity protein kinase Mph1): involved in, IMP PMID:22281223; IMP PMID:22521786; EXP PMID:22660415; IMP PMID:22825872; 4 more
- slp1 (ubiquitin ligase Slp1): involved in, NAS PMID:18556659
- spc7 (outer kinetochore KNL network protein, KNL-1 family member, blinkin, Spc7): involved in, IMP PMID:22521786; IMP PMID:28017606; IBA
- SPOM_SPAC6B12.13 (protein phosphatase inhibitor): involved in, ISO

Shown not to apply (1):
- rae1 (nucleoporin Rae1): involved in, IMP PMID:15509783

Complexes and other annotated entities (2):
- Bub1-Bub3 complex: involved in, NAS PMID:22660415
- Mitotic Checkpoint Complex: involved in, NAS PMID:18556659

GO term: mitotic spindle assembly checkpoint signaling
A mitotic cell cycle checkpoint that delays mitotic sister chromatid separation and consequently the mitotic metaphase/anaphase transition until the spindle is correctly assembled and chromosomes are attached to the spindle. Spindle assembly checkpoint signaling begins with the activated Mph family kinase, and results in the inhibition of the Anaphase Promoting Complex and its activator Sleepy/Cdc20 by the mitotic checkpoint complex (MCC).
Identifier: GO:0007094
Synonyms: mitotic cell cycle spindle assembly checkpoint; mitotic checkpoint; mitotic spindle assembly checkpoint; mitotic spindle assembly checkpoint signalling; signal transduction involved in mitotic cell cycle spindle assembly checkpoint; signal transduction involved in mitotic spindle assembly checkpoint
Parent terms: is a negative regulation of mitotic metaphase/anaphase transition; is a spindle assembly checkpoint signaling; is a mitotic spindle checkpoint signaling
